Organism: Homo sapiens
Source: miEAA, GO Annotations indirect mature

microRNAs (478):
hsa-let-7e-5p hsa-miR-1-3p hsa-miR-101-3p hsa-miR-103a-3p hsa-miR-106a-5p hsa-miR-106b-5p hsa-miR-107 hsa-miR-10b-5p hsa-miR-1205 hsa-miR-1208 hsa-miR-122-5p hsa-miR-1226-3p hsa-miR-122b-3p hsa-miR-1231 hsa-miR-1237-5p hsa-miR-124-3p hsa-miR-1247-3p hsa-miR-1251-3p hsa-miR-1251-5p hsa-miR-1252-5p hsa-miR-1253 hsa-miR-126-5p hsa-miR-1264 hsa-miR-127-5p hsa-miR-1275
hsa-miR-1281 hsa-miR-1283 hsa-miR-1288-5p hsa-miR-129-5p hsa-miR-1296-5p hsa-miR-1301-3p hsa-miR-1303 hsa-miR-130a-3p hsa-miR-130b-3p hsa-miR-1321 hsa-miR-1343-5p hsa-miR-135b-3p hsa-miR-136-5p hsa-miR-140-3p hsa-miR-140-5p hsa-miR-142-5p hsa-miR-1468-3p hsa-miR-148a-3p hsa-miR-148b-3p hsa-miR-149-5p hsa-miR-152-3p hsa-miR-153-3p hsa-miR-154-5p hsa-miR-155-5p hsa-miR-15a-5p
hsa-miR-15b-5p hsa-miR-16-5p hsa-miR-17-5p hsa-miR-181a-5p hsa-miR-181b-5p hsa-miR-181c-5p hsa-miR-181d-5p hsa-miR-185-3p hsa-miR-186-3p hsa-miR-186-5p hsa-miR-18a-5p hsa-miR-1909-3p hsa-miR-190a-3p hsa-miR-1911-3p hsa-miR-1911-5p hsa-miR-192-3p hsa-miR-192-5p hsa-miR-195-5p hsa-miR-196a-3p hsa-miR-196a-5p hsa-miR-196b-5p hsa-miR-1972 hsa-miR-1976 hsa-miR-19a-3p hsa-miR-19b-3p
hsa-miR-200a-5p hsa-miR-200b-5p hsa-miR-203a-3p hsa-miR-203b-5p hsa-miR-204-5p hsa-miR-205-5p hsa-miR-20a-5p hsa-miR-20b-5p hsa-miR-21-3p hsa-miR-21-5p hsa-miR-211-3p hsa-miR-2113 hsa-miR-215-5p hsa-miR-216a-5p hsa-miR-218-5p hsa-miR-219a-5p hsa-miR-221-3p hsa-miR-222-3p hsa-miR-2392 hsa-miR-24-3p hsa-miR-25-3p hsa-miR-26a-5p hsa-miR-297 hsa-miR-298 hsa-miR-301a-3p
hsa-miR-301b-3p hsa-miR-302a-3p hsa-miR-302b-3p hsa-miR-302c-3p hsa-miR-302d-3p hsa-miR-302e hsa-miR-3065-3p hsa-miR-3074-5p hsa-miR-30a-5p hsa-miR-3119 hsa-miR-3130-3p hsa-miR-3133 hsa-miR-3134 hsa-miR-3135a hsa-miR-3136-3p hsa-miR-3140-3p hsa-miR-3152-3p hsa-miR-3153 hsa-miR-3154 hsa-miR-3157-5p hsa-miR-3162-5p hsa-miR-3163 hsa-miR-3165 hsa-miR-3171 hsa-miR-3175
hsa-miR-3184-3p hsa-miR-3187-3p hsa-miR-32-5p hsa-miR-3200-5p hsa-miR-323b-3p hsa-miR-324-3p hsa-miR-324-5p hsa-miR-335-5p hsa-miR-337-5p hsa-miR-340-5p hsa-miR-34a-5p hsa-miR-3609 hsa-miR-361-5p hsa-miR-3613-3p hsa-miR-3620-3p hsa-miR-3662 hsa-miR-3666 hsa-miR-3672 hsa-miR-3674 hsa-miR-3675-3p hsa-miR-3679-3p hsa-miR-3689a-5p hsa-miR-3689b-5p hsa-miR-3689e hsa-miR-3689f
hsa-miR-370-3p hsa-miR-372-3p hsa-miR-373-3p hsa-miR-376a-2-5p hsa-miR-376a-5p hsa-miR-377-5p hsa-miR-383-3p hsa-miR-3919 hsa-miR-3925-3p hsa-miR-3926 hsa-miR-3940-5p hsa-miR-3944-5p hsa-miR-3960 hsa-miR-409-3p hsa-miR-423-3p hsa-miR-424-5p hsa-miR-4251 hsa-miR-4252 hsa-miR-4262 hsa-miR-4267 hsa-miR-4270 hsa-miR-4274 hsa-miR-4276 hsa-miR-4279 hsa-miR-4284
hsa-miR-4286 hsa-miR-4295 hsa-miR-4302 hsa-miR-432-3p hsa-miR-432-5p hsa-miR-4320 hsa-miR-4325 hsa-miR-4329 hsa-miR-4330 hsa-miR-4428 hsa-miR-4433a-3p hsa-miR-4435 hsa-miR-4441 hsa-miR-4446-5p hsa-miR-4450 hsa-miR-4456 hsa-miR-4460 hsa-miR-4466 hsa-miR-4467 hsa-miR-4468 hsa-miR-4473 hsa-miR-4475 hsa-miR-4477a hsa-miR-4480 hsa-miR-4484
hsa-miR-4485-3p hsa-miR-4485-5p hsa-miR-4488 hsa-miR-4492 hsa-miR-4498 hsa-miR-4501 hsa-miR-4505 hsa-miR-4507 hsa-miR-4509 hsa-miR-4517 hsa-miR-452-5p hsa-miR-4524a-3p hsa-miR-4525 hsa-miR-4534 hsa-miR-454-3p hsa-miR-455-3p hsa-miR-4640-5p hsa-miR-4645-3p hsa-miR-4654 hsa-miR-4662a-5p hsa-miR-4665-5p hsa-miR-4667-5p hsa-miR-4668-3p hsa-miR-4668-5p hsa-miR-4670-3p
hsa-miR-4671-3p hsa-miR-4676-3p hsa-miR-4684-3p hsa-miR-4690-5p hsa-miR-4691-3p hsa-miR-4693-5p hsa-miR-4697-3p hsa-miR-4697-5p hsa-miR-4700-5p hsa-miR-4701-5p hsa-miR-4708-3p hsa-miR-4711-3p hsa-miR-4711-5p hsa-miR-4712-5p hsa-miR-4719 hsa-miR-4722-3p hsa-miR-4723-5p hsa-miR-4725-5p hsa-miR-4726-5p hsa-miR-4731-5p hsa-miR-4733-3p hsa-miR-4739 hsa-miR-4755-3p hsa-miR-4756-3p hsa-miR-4756-5p
hsa-miR-4760-5p hsa-miR-4764-5p hsa-miR-4766-3p hsa-miR-4767 hsa-miR-4768-3p hsa-miR-4769-5p hsa-miR-4773 hsa-miR-4782-3p hsa-miR-4786-5p hsa-miR-4793-3p hsa-miR-4794 hsa-miR-4796-3p hsa-miR-4797-5p hsa-miR-484 hsa-miR-485-3p hsa-miR-490-3p hsa-miR-494-3p hsa-miR-497-3p hsa-miR-497-5p hsa-miR-498-5p hsa-miR-5001-5p hsa-miR-5003-5p hsa-miR-5008-3p hsa-miR-500a-3p hsa-miR-5010-3p
hsa-miR-5010-5p hsa-miR-5011-5p hsa-miR-504-5p hsa-miR-5047 hsa-miR-508-5p hsa-miR-5089-5p hsa-miR-510-3p hsa-miR-5100 hsa-miR-511-3p hsa-miR-513c-5p hsa-miR-514b-5p hsa-miR-517-5p hsa-miR-518e-3p hsa-miR-5197-3p hsa-miR-519a-3p hsa-miR-519b-3p hsa-miR-519c-3p hsa-miR-519d-3p hsa-miR-520a-3p hsa-miR-520b-3p hsa-miR-520c-3p hsa-miR-520d-3p hsa-miR-520d-5p hsa-miR-520e-3p hsa-miR-520f-3p
hsa-miR-524-5p hsa-miR-526b-3p hsa-miR-539-3p hsa-miR-539-5p hsa-miR-541-3p hsa-miR-545-3p hsa-miR-545-5p hsa-miR-548a-5p hsa-miR-548ab hsa-miR-548ac hsa-miR-548ad-5p hsa-miR-548ae-5p hsa-miR-548ah-5p hsa-miR-548ak hsa-miR-548am-5p hsa-miR-548ap-5p hsa-miR-548aq-5p hsa-miR-548ar-5p hsa-miR-548as-3p hsa-miR-548as-5p hsa-miR-548au-5p hsa-miR-548av-5p hsa-miR-548ay-5p hsa-miR-548az-5p hsa-miR-548b-5p
hsa-miR-548bb-3p hsa-miR-548bb-5p hsa-miR-548c-3p hsa-miR-548c-5p hsa-miR-548d-3p hsa-miR-548d-5p hsa-miR-548h-3p hsa-miR-548h-5p hsa-miR-548i hsa-miR-548j-5p hsa-miR-548k hsa-miR-548l hsa-miR-548n hsa-miR-548o-5p hsa-miR-548p hsa-miR-548s hsa-miR-548t-5p hsa-miR-548w hsa-miR-548y hsa-miR-548z hsa-miR-553 hsa-miR-5586-3p hsa-miR-5587-5p hsa-miR-5588-3p hsa-miR-559
hsa-miR-567 hsa-miR-5693 hsa-miR-5698 hsa-miR-5702 hsa-miR-577 hsa-miR-5787 hsa-miR-583 hsa-miR-588 hsa-miR-6075 hsa-miR-6081 hsa-miR-6089 hsa-miR-6132 hsa-miR-615-3p hsa-miR-6165 hsa-miR-625-5p hsa-miR-627-5p hsa-miR-637 hsa-miR-6499-5p hsa-miR-6507-3p hsa-miR-6508-3p hsa-miR-651-3p hsa-miR-6510-5p hsa-miR-6512-3p hsa-miR-653-5p hsa-miR-654-3p
hsa-miR-654-5p hsa-miR-664a-5p hsa-miR-6718-5p hsa-miR-6720-5p hsa-miR-6721-5p hsa-miR-6722-3p hsa-miR-6727-3p hsa-miR-6733-3p hsa-miR-6733-5p hsa-miR-6737-3p hsa-miR-6739-5p hsa-miR-6741-5p hsa-miR-6747-3p hsa-miR-6748-5p hsa-miR-675-5p hsa-miR-6751-5p hsa-miR-6752-5p hsa-miR-6753-5p hsa-miR-6754-5p hsa-miR-6760-3p hsa-miR-6760-5p hsa-miR-6761-5p hsa-miR-6766-3p hsa-miR-6769a-5p hsa-miR-6769b-5p
hsa-miR-6777-5p hsa-miR-6778-3p hsa-miR-6788-3p hsa-miR-6801-5p hsa-miR-6803-5p hsa-miR-6804-3p hsa-miR-6804-5p hsa-miR-6807-5p hsa-miR-6809-5p hsa-miR-6816-3p hsa-miR-6825-5p hsa-miR-6834-3p hsa-miR-6835-5p hsa-miR-6836-5p hsa-miR-6838-3p hsa-miR-6838-5p hsa-miR-6842-5p hsa-miR-6846-5p hsa-miR-6848-5p hsa-miR-6849-3p hsa-miR-6852-5p hsa-miR-6858-3p hsa-miR-6864-3p hsa-miR-6869-5p hsa-miR-6870-5p
hsa-miR-6871-3p hsa-miR-6882-3p hsa-miR-6889-3p hsa-miR-6889-5p hsa-miR-6892-5p hsa-miR-6893-3p hsa-miR-7110-5p hsa-miR-7111-5p hsa-miR-7112-3p hsa-miR-7112-5p hsa-miR-7113-5p hsa-miR-7152-5p hsa-miR-7155-3p hsa-miR-7155-5p hsa-miR-7156-3p hsa-miR-7157-3p hsa-miR-744-5p hsa-miR-759 hsa-miR-762 hsa-miR-766-3p hsa-miR-769-5p hsa-miR-770-5p hsa-miR-7703 hsa-miR-7845-5p hsa-miR-7851-3p
hsa-miR-7977 hsa-miR-8054 hsa-miR-8055 hsa-miR-8061 hsa-miR-8063 hsa-miR-8070 hsa-miR-8072 hsa-miR-8081 hsa-miR-8082 hsa-miR-8089 hsa-miR-8485 hsa-miR-873-3p hsa-miR-877-3p hsa-miR-877-5p hsa-miR-892a hsa-miR-892c-3p hsa-miR-922 hsa-miR-92a-2-5p hsa-miR-92a-3p hsa-miR-93-3p hsa-miR-93-5p hsa-miR-936 hsa-miR-937-5p hsa-miR-939-5p hsa-miR-944
hsa-miR-96-3p hsa-miR-96-5p hsa-miR-98-5p

microRNA set: microtubule plus-end (GO:0035371)
